Organism: Caenorhabditis elegans
Source: WormEnrichr library GO Molecular Function AutoRIF
Set type: genes linked to the term through PubMed papers that mention both

Genes (47):
cdc-25.2, cdc-25.3, cdk-1, cnb-1, cyb-1, daf-16, daf-18, dlk-1, fem-2, gsp-1, gsp-2, gsp-3, gsp-4, hlh-25, let-502, lig-4, lin-23, lin-35, max-2, mel-11, mpk-1, nhx-2, pak-1, paxt-1, pbo-1,
pbo-4, pgl-1, pgl-3, pph-5, ptp-3, rga-2, rhgf-2, rho-1, sds-22, ser-5, sir-2.1, ssup-72, sydn-1, szy-2, tax-6, tln-1, unc-2, unc-44, unc-55, unc-8, wee-1.3, zyg-1

Gene list: phosphatase activity (GO:0016791)
